# superficial stratum of r8BL

Organism: Mus musculus (genes given as human orthologs)
Source: Harmonizome dataset Allen Brain Atlas Adult Mouse Brain Tissue Gene Expression Profiles
Set type: tissue
Association: gene-tissue associations by differential expression of gene across tissues
Measurement: gene expression by in situ hybridization

High expression (1537):
ZP2 SCN9A SGF29 MRPL33 TSTD1 TWNK RDH16 FAM90A1 DNAI7 TSC22D1 GP9 VSNL1 RGS19 PRKAB1 NAIF1 DOK4 AASS SAR1B RASSF5 COQ5 C2CD4A TRIM35 GPHA2 NOP9 XIAP
PDRG1 AMPH TIGD4 CLN8 KHK SLC6A14 DHDDS PFKM CYTH1 ZNF559-ZNF177 AXIN1 PSMD11 PSPN SNX8 REEP6 LILRB4 PAK4 MCC ADGRE1 ZZZ3 STK11 TUT1 KGD4 STOX1 MS4A6A
SLC9A8 VTA1 DDIT4 ITGB1BP2 ACBD3 ZIK1 ETHE1 TMCO5A MOB3C BICDL1 MRPS18A SETBP1 PI4KA TMEM117 CDC34 RAB32 KRT28 FBXO46 MOAP1 GUSB ASB9 AHSG NFX1 NCAPD2 GPAT4
SLC16A6 NDUFV2 PHKG1 ARF4 SNAPIN ZFP69 MFSD6 SCAND1 HERC6 DHRS1 SLC35F6 UTF1 GAS1 WDR31 GPR108 DOCK8 OR13G1 CADPS PIGX GLYR1 MTDH PSMC1 RIC8A FOXR1 PARP16
MARF1 NRCAM GPR157 TRIP4 SCFD1 SNURF ABCA7 WDFY4 TYMS BCL3 KLC2 ARL5B SLC9A6 JUNB SOX21 FSD1 ZBTB18 VPS37A TIRAP ARHGEF37 SPDL1 WNT10B GDI2 ASPNAT CNTNAP2
NFE2L1 ITPKC PAK2 STMN3 DHRS7 SART3 PAQR7 ZNF362 AGAP1 RGSL1 SMYD4 TSSK1B AEN DHX37 ARMCX2 ACAD9 SRMS C12orf43 DLX2 BTBD6 ASB11 LSP1 KCNA7 KRT4 PHLDA1
HAPLN1 VEPH1 SMCR8 GFAP SCOC FCGBP FSAF1 BCL6B SLC15A5 EXOSC1 MAPRE3 PELO ACRBP REN SUCLA2 PSMD13 WDR5B MEFV ENGASE CDC42BPB FARS2 AANAT MAP7D1 ANKRD33 MSGN1
STX8 FEZ2 TFB1M COPS9 IDS ASIC5 OLA1 CDC20 TMEM267 CD302 CCNE2 HYCC2 MRPS7 UQCRC1 NACA WNT2B NOD2 HOXC6 PRAF2 CDC50A DNAJC6 SHH TIPRL TNFRSF21 RPAP1
AKR1C3 METTL14 GDAP2 METTL24 RPF1 FBXO44 ATP5PF GFI1 DKK4 HMX1 APBB1 HSPA14 KCNG1 WDTC1 TMC3 BFSP1 PCSK9 HMGXB3 DBP ZMPSTE24 ZNF329 QRICH2 GNA14 CNTNAP4 SOCS5
ANKIB1 EIF4B ZNF2 PEX6 TEX46 KIF26B TKFC DUS1L CCDC83 ARHGEF10 TIMM13 IKBKB DNMT3A TM9SF2 EVA1A KDM5D BRD8 LRRIQ3 UNC5B EPB41L5 CFAP298 MTF1 OAS3 VILL SPACA4
TAP1 DNAJC8 NTF4 KLHL27 CMAS SLC38A1 ALG9 SLC25A22 ELOC NYAP1 ZFAND2B ELOF1 SIAH3 GRIN3B DPYSL4 LUM SPATA16 PAPOLA TSC22D4 PRSS42P ALMS1 TAS2R16 MYB TEX264 POC1B
ABTB2 NR1D1 FASN SURF1 ZBTB21 SLC11A2 SEMA4A LCOR HOXC11 IL18RAP RPL35A MYC ATP4A TMEM252 CDS2 OR4C3 KATNIP RBM38 PTK7 TRIM28 SPRYD3 GALNT4 FOXL1 GBE1 GPN3
BSCL2 ERBB2 ZFP1 FAM163A SVIP OSTF1 ZNF24 TSEN34 ODF2L TAS2R1 RPP14 DND1 NFE2L2 METTL6 MIA2 NDUFV3 SLC25A5 SYAP1 AIRE PCYT1B SMG8 LAMA1 FGFRL1 ASPG RBCK1
RCC1L MBOAT1 TOP2A PRNP CCS HSPD1 ERBIN UFC1 KLRG2 CCR4 STAMBPL1 FBRS DNAJC21 SULT4A1 WDR89 AKAP11 HECTD2 GABARAP APLNR DDX60 SLBP CCDC34 HDLBP PLG MYL6
SLC25A12 CDCP2 NXNL2 ETNK1 TXLNG SYT15 SHOC1 TRAP1 TRMT10A E2F6 DCAF8 B4GALT6 LSM3 NRG4 SYCP3 MYO1G ADGRG3 VPS35L KRT73 PRELID3A CENPF ATP6V1E1 COMMD1 LATS1 LRRN4
PLBD1 SMIM12 TVP23A PPP2CB ATP6AP2 DRC3 SLC18A1 DNAAF5 TMEM150C DHX9 PRSS41 ZNHIT1 ECM1 ANAPC2 BID SMURF1 REEP1 GSDMD PMS1 APLF CAPN3 NR1H3 AKAP10 PKD1L3 PIK3R3
FASTKD1 ACTG2 ZNF208 ACTRT3 GTF3C6 NMUR1 GMEB1 CPXCR1 GFI1B TMEM65 DNAJA2 COL2A1 HAO1 PILRB UTRN MEN1 GGT6 FAM171A2 WDR27 CTR9 CBX8 PRKAR1A SLC5A1 HLA-A CYP2U1
ORC4 NSG1 GPX7 RAD54B THTPA DNAJB14 PLAAT1 NUDCD2 CLTA G0S2 NEU2 GGT1 GBA1 PFDN2 SNX17 MYBL2 GJD2 AGPS ATG14 PAX9 ISG15 RAB11FIP5 CPTP HDAC3 COQ10B
BBS7 IWS1 TAL2 VWA2 SUMO1 MMP9 CYP2R1 WDR72 ITGAX CKLF C8orf74 AVPI1 FREM2 TNFRSF11B PRRX2 BCKDK TBC1D21 CRP MRPS18B LGALS9B CMTM3 TRDN FNDC11 FSIP2 IRGM
STN1 SHQ1 EPHX3 MAN2A1 MANBAL SMIM20 PDZK1IP1 COMMD9 STAB2 RAP2C SLC10A5 SI FANCE SF3B4 SEPTIN5 SDR39U1 SYT13 ST3GAL3 GPR183 PCSK4 ASPDH EHMT2 CNTN2 LRP2 NFKBIE
MLXIPL HEXIM1 CA1 ACR TMEM231 PTBP3 PURG GPR18 SLC22A8 CCNA1 HCRTR1 SMPX C16orf54 CYP24A1 COXFA4 GLB1L SLC2A8 NFXL1 AGFG2 RAB6B ARHGAP22 SLC20A1 RPS11 PPARG WNT8B
SLA F2RL3 URB2 PSMC2 CLTB SH2B2 RIOK3 EID3 HSD17B7 CNIH3 CYP1B1 MTHFD2 RP1 STK31 DCN PPIA LUC7L NAALAD2 LNPEP SLC35B3 ZNF618 TMEM25 PHACTR3 AUNIP PLEKHS1
CETN3 ZDHHC4 SPNS3 VCP RTKN2 GRAP2 GABRG1 CDCA4 TXNRD3 MSANTD3 NR2E3 PDE4B DNAJB4 MALL LIPE CREB3L3 MAPK9 VARS1 SFRP2 DCP2 MS4A13 OR4M1 LMO2 LYZL6 UPK2
RAB2A UBE4B SLC12A8 USP14 CENPK LRRC72 ADCYAP1R1 PTER DPT HOXC4 COL14A1 BLTP3A DEPTOR C1orf74 PIK3CG STAP1 CCT4 PSMB1 S100A5 MFSD1 SLC22A15 TNFAIP3 CCR6 CSNK2B APOA5
PDCD11 LRRC14 TCF25 PLEKHA1 HEATR6 MCM5 USP15 STOML2 SLC27A4 VNN1 ATOX1 RPL13A RSAD1 ANO9 TAPBP PMEL CETN2 AMFR LOC100505478 SYK CST7 NIT1 EFCAB7 FOXN2 SKAP1
MYLK4 CRYGB DCK SLC44A3 SPICE1 PID1 IDNK TRAK1 SETD7 MSX2 RGL2 DBH CABP7 CRH KIFC1 FOSL2 UBE3C CIB3 PYGO2 GLT1D1 ATXN10 SCN11A ENOX2 ATP6V0B SCN4A
ARHGDIG GPR84 THADA DDX28 RNASEH2C SIGLEC9 RAPGEF1 CBY2 S1PR4 SH3BGRL SLC6A15 TREML1 JAK3 POLR3A ZSWIM9 CPLX1 TMPRSS5 GK2 SNAP91 CCT8L2 FRMD4B HNF4A SIN3A GHITM DTX3
POLR2A KBTBD11 SLU7 MAPK12 FKTN ZNF358 APOBEC4 THOP1 NRAP HIRIP3 TIGAR SAXO4 PARVB TAF1D C3 RPL6 PPHLN1 CBY3 AIMP1 SIN3B TLR8 CDK16 PTTG1 FTO COX10
RNF34 DDIT4L SAMD3 ST8SIA1 RTKN THAP1 SNX20 SGCB CAVIN2 RPL14 ARF5 TTC36 ERF FJX1 SRM ZNF770 CHCHD2 PIGA STPG3 ZNF446 SNRPB2 PSMC6 PIGK UBTD1 PSMD8
CHRM2 LRRC71 HOXC10 CASKIN2 UFSP2 CAMK1D TNNI3 CDK2AP1 THEM5 OPA1 CCNDBP1 ACCS FKBP3 ATP5PB EFHD1 KRT222 GSDME RPL15 SPTLC1 RASGEF1B PARD6A ANGPTL6 OCIAD1 PSKH1 ZNF511
GMFB TNNT2 HDGF OOSP2 TRIM36 CDYL2 RELB LSM2 CNIH1 TULP4 SELENOO BRAF CCDC81 EIF4ENIF1 MFAP1 BCL9L CENPI SH3GLB2 TMTC2 SLFN5 TBX15 CBX3 BORCS8 NHP2 ACSL1
DIPK1A HPS3 ENO1 CSPG4 TMUB1 KLHL24 ABCC6 STRIP1 FLYWCH2 KREMEN2 MYH13 HELB RAB2B EPGN UBR4 FSTL1 EIPR1 FADS3 GARIN5B IRF6 WDR70 CPNE8 MFAP5 MMP3 PDE6C
SLC33A2 TNNT3 MYBPC2 UGT2B28 TEK CYB5R1 ARAP3 CNOT1 MOSPD1 GIT1 SLC19A2 CPLANE2 PLAAT3 ANKAR CIDEB ZNF519 ANXA4 RBM4B DNAAF2 SSTR5 C16orf86 SLK SGCG MGAT5 GSC
FABP6 SIT1 FAM89A RNF152 LRR1 SERPINA12 RPL7A LAMA3 GHSR TMCC3 CPNE1 RNF168 ANKRD46 TMEM140 SLC2A3 SBNO2 C1QL4 NOTCH3 CRYGS VAMP5 CPE GRIPAP1 LIMS1 CIMIP2B DLX3
COXFA4L3 H3C8 NUFIP1 DET1 BEND5 MTPAP AKR1D1 RDX TBC1D15 FAM169A ZNF366 CTDNEP1 AMN ZW10 HTR7 KMT2B OMG TATDN2 PPP2R3C NOX3 ZPBP APOA4 MOSPD3 ZC3H11D IZUMO3
SLC35B4 TAS2R60 PRUNE2 CXCL16 KCNQ2 ALS2CL ASAP2 CHD1 TMEM101 LMNB1 C19orf53 CAMK2D GOLT1B MRPL30 RYK RWDD2B NAF1 MPND ST8SIA4 KLC1 SOX5 BSG MED18 ESPL1 RAB7B
MCPH1 CPA1 AKAP6 UBE2Q2 COIL LIPI ABCD4 POU4F3 GNG3 MPZ PTPRT SERF2 BRMS1L RPS6KL1 F11 IL7 SYCN ATXN7L3 RFTN1 UBASH3A HINT3 COL9A1 C21orf91 SIGMAR1 MIDEAS
CHRNA7 DPYSL2 KLF1 NR4A2 PSEN2 SLC4A8 EEF1E1 KCNA1 CDYL MEAF6 KCNA10 DYNLT2B TOPBP1 UBE2N ACVR2B FCHO2 TTBK1 TARS1 POU4F1 SEPTIN14 ZNF672 CCDC63 ANKRD13D TIMP1 UGGT1
RGS14 CDCA8 IL17F KEL RALGAPA1 E2F4 NDUFAF1 BCAS2 DNAH8 RERE ATP4B NRBP1 ZFAND5 KDM2B AJAP1 ENSA PIP4P1 TRMO OAZ1 PRMT3 ZYX MBP ARFGEF1 DTX3L CHP1
PCM1 ECSCR NDUFV1 LSM6 ZNF800 CDH23 ISLR HK2 MRPS6 FMO3 SHLD1 CHPT1 MED4 FOXS1 SCG3 MPC1 TRIOBP NLRC3 TARDBP BCL7B GALNT12 CXCL10 COL5A2 STMN4 PTPRS
CDKN2D SNF8 TOR4A NUAK1 TSSK2 RASA1 RPL37A NMB ANKRD13C FBXO17 AMDHD2 EFHD2 WFDC2 RNF213 LRRC69 RAB3IL1 ACSL6 ZDHHC19 JUN DNAJC15 RPL5 NUDCD3 SECISBP2 RTL8C APP
NPLOC4 IL17RB CASS4 KLK8 SLC39A8 CAV1 SLC25A3 ATL2 RNPS1 MS4A1 ALDOA C8orf33 STRC EDN3 ACSM3 USP5 DRG1 NOL3 SOWAHB CALML5 MMP19 RHOJ PRSS56 NOC2L SASS6
RPP30 HNRNPR GOLT1A CCDC92 MED31 ZNF707 PI4K2B CAPRIN1 ZNF260 PNPT1 ACTR2 KCNJ12 KIF26A RIBC1 CPSF3 TDP2 ZBTB6 MRE11 SLC4A2 SNORC MMEL1 ITGB4 UBE2M MAPK3 ARHGAP21
MORC1 ADAMTS2 PPARGC1B LETM1 FARSA SPDYA ENY2 BRAT1 NRF1 CCNB2 KLF7 SLC16A14 ERI2 EHD4 CUEDC2 RBP2 SBNO1 PCDHB2 MGARP SPAST TGFB3 PRKD3 EDARADD PGP SLC25A36
LAMP1 SYNRG UQCR11 FZD1 PP2D1 METTL18 MRPS22 FAM168B BRS3 CD109 SRGAP2 MAP2 C12orf60 CCDC70 ANKRD49 RIC3 TTC9C C4orf51 DLX5 TCIM PPP1R14B PPM1A DNAAF9 SMOC2 RABGAP1
RAD51D PAPLN OR1D2 ICAM1 PSMD1 RIGI CXCL3 DNAJB7 TMED5 DDT ARID3A MMP13 CBX2 JAM2 OR3A3 OR51S1 MORN3 ARL6IP6 UBE2L3 TSSK3 BOLA3 HAX1 TAS1R3 ADRM1 NOL6
USP50 CCL28 ETV6 SCNM1 ATP1B3 CUL5 CCSER2 TPI1 RPL19 INSL5 FAM149B1 GSTM4 SLC12A3 MBNL3 EFNA5 MAFG DCUN1D1 GBF1 PHF12 BMP6 GLS PAQR3 HS6ST1 KANSL2 GNPDA2
PGAP3 TMEM128 APAF1 NPAS4 LGALS1 NUAK2 CER1 ASTE1 FAM120B ACTR1A SLC16A4 ZP3 USP16 C6orf136 ADORA1 TBC1D5 CEACAM20 NAA60 SUSD3 CCL1 PEX14 SEZ6L2 MAP3K20 AFP AGPAT4
CALCR DUOXA2 ZFP28 FAM162B EPS8L3 NOD1 HIGD2A SHROOM1 ECHS1 CCT6A TFE3 SLC17A2 HES7 MRPS11 STK35 MRPS2 RTL1 ATG7 OAZ2 EPC1 SORD ATP23 SUN2 CCDC22 C19orf47
SPMIP8 ABHD11 ZNF384 ATP6V0A4 HOXD4 CPEB3 SYT4 CDKN2AIP WSCD1 KAT5 CARHSP1 PWP1 TBC1D31 ZNG1A METAP1D EDEM1 RNF208 S100A8 GNG7 TRAPPC4 HILPDA ZNF286A ATG9A PDE8A NUDT21
MOS TRIM16 RND2 KNOP1 KCTD5 PGC BAG2 DYNC1LI2 BRICD5 RIN2 PTGIR SARNP LY75 ELK1 CLDN7 SRPRB RPS19BP1 KIF5A SLC39A6 MTR DGUOK IFI44L NOL8 HADHA SMG6
NXPH1 ENDOD1 GPR87 RIMS4 TGIF2LX COL12A1 EMC9 PIEZO2 COX5A COX11 PTPRR CHRNA10 NAE1 ASB6 SLC7A6 PITHD1 ZMAT1 MRFAP1 SLC25A11 RPS13 XXYLT1 RASSF2 BCL2L12 UXT DCUN1D3
PDK3 GOLGA1 ILRUN ALKBH8 AQP5 TLR5 OLFM1 FANCA MRPS21 KASH5 GCGR CFAP221 DUSP2 NR2C2AP MT-ND3 ZNF48 GNAT3 UGP2 CTSB CCDC68 PRMT2IP PCBP3 ARHGEF1 RPRD2 SGO1
FSHB EIF2S2 ACAT2 HK1 OR52L1 E4F1 VAC14 MAPRE1 IL21R LIPM AADACL4 KLK6 VPS4A STBD1 RND1 RUBCNL SLC2A6 POLM IDH3G AKAP12 MRPL12 PDGFA PADI2 TSACC BIK
GNAZ TLK2 SERPING1 R3HCC1L HLCS OSBPL5 AGTR1 HECW1 IL12RB1 MPDU1 IL6R KCNH2 RAB13 ACVR1 MYDGF BBS10 GLUD1 USO1 EXOSC2 GOLGA4 PTPN18 SV2B BRCA1 KRT25 SPIN4
MRAP2 SEC31A KCNA3 SLC38A7 ZNF274 IMMP2L CMSS1 DRC2 HMGA1 PNKD CD79B KAZALD1 FPGS MYO18A UNC119 ZHX1 NGDN LDLRAP1 ADAMTSL5 MLC1 BEST2 EIF3B BPIFA1 PNRC1 SLC39A14
PIK3CA CABP4 UNC13C SLC4A9 EIF6 IL2RG PTS RCAN1 PLXNC1 C10orf71 ASGR1 MAT1A GPHB5 EXO5 TMEM184B TUBG2 TMEM209 IQSEC1 C9orf72 MC3R PAPPA NIPSNAP2 LYSMD3 ATP6V1G1 GPR179
HARS1 LRSAM1 COX16 USP21 TMEM80 DPP6 GPT ADAMTS17 EXOG SNX11 NFIA CPVL CREB3L1 CADM3 CREG2 PLEKHG4 TAS2R7 ANKRD35 ESYT1 SLC38A12 PARP10 ATP9A HUWE1 RNF181 MOV10L1
LARP4B DDI2 PIGF PLET1 LEO1 CCT3 MMRN2 FAM114A2 TRIM25 PRR32 DRAXIN EEA1 PPIH FOXG1 ITPRIPL1 ZNF267 NDST4 SIX1 C1orf35 PHOSPHO1 DHCR7 TKTL1 MBD5 RFX1 TAS1R1
TPST2 OLFML2B FBXO31 S100A10 IL17A CD84 PLSCR4 TMED6 FBXO3 PDZD7 CCDC185 TMEM147 CNTFR ZFP30 BCL2L11 SPATA7 SCPEP1 HOXB9 CCM2 VEGFD AFF3 RPS6KA6 BPIFA3 TTLL12 APOBEC2
SSR2 DNAI2 ADAM32 MSMO1 CASP4 FMN1 TASP1 TMEM125 RARRES1 FFAR4 CPN1 IMPG1 ABCB9 TRIM29 LDHD TBC1D2 DSG3 ISY1-RAB43 RBBP8 UBN2 ZBTB7C UTS2B MNS1 STIM1 AIF1L
REEP4 RPL27A NRTN CDKAL1 DDX17 NFIL3 MSANTD4 RPS18 PKIG TTYH2 MAP4K5 IL31RA

Low expression (97):
ARHGAP28 POMGNT1 GPX8 NEMP2 ZKSCAN2 PCDHA6 PTHLH GLG1 CA5A FUNDC2 DCAF4 TJP2 ITGAD PIGL AHCTF1 TFAP2D TNFSF13 RHPN1 ZNF12 CXCL14 DPY19L3 KIRREL3 GJA5 VGLL2 NKAIN4
CNTROB TMEM68 IER3IP1 BMP2 MND1 ILK CLP1 CECR2 FXR2 RMI1 SCIN ZDHHC7 KDM4B SPMAP1 TUBGCP5 KDM5B SLC71A2 CHRNA9 ADNP2 RDH10 SETDB1 RSBN1 ATP6V0A2 SIKE1 SORBS2
CCAR2 TEX44 VTN F13B ARHGEF7 CYP21A2 NOTCH4 GJC1 DRD1 ACSBG1 FERMT2 ITPA ZFP36L1 EFCAB5 NOAZFP SLC15A1 FCSK NCOA1 OAF ADORA2B GPRC5C SRSF6 TRMT2A ANGPTL7 EGFL8
CCL24 ZEB2 DGAT2 NEURL4 SHC2 IGSF5 CTSF PHPT1 CPSF7 TMEM108 LOXL3 RUFY4 KREMEN1 SMOX RTN4 BGN ABCC9 VPS26B NYAP2 TBC1D20 ABL1 SERPINB4
